# immune complex clearance

Organism: Sus scrofa
Source: Gene Ontology annotations
Aspect: biological process
Evidence codes: IEA electronic annotation; ISS sequence or structural similarity

A process directed at removing immune complexes from the body. Immune complexes are clusters of antibodies bound to antigen, to which complement may also be fixed, and which may precipitate or remain in solution.

Genes annotated directly (1):
- CLU (clusterin): involved in, IEA; ISS

Identifier: GO:0002434
Parent terms: is a immune effector process
